Taurine Metabolic Process (GO:0019530)
Homo sapiens, Enrichr library GO Biological Process 2026

Set type: genes annotated to a Gene Ontology biological process
Resource: http://www.geneontology.org/

Genes (9):
- BAAT (bile acid-CoA:amino acid N-acyltransferase)
- CDO1 (cysteine dioxygenase type 1)
- CSAD (cysteine sulfinic acid decarboxylase)
- FMO1 (flavin containing dimethylaniline monoxygenase 1)
- FMO3 (flavin containing dimethylaniline monoxygenase 3)
- GHR (growth hormone receptor)
- PTER (phosphotriesterase related)
- STAT5A (signal transducer and activator of transcription 5A)
- STAT5B (signal transducer and activator of transcription 5B)
